Gene list: NFE2
Species: Homo sapiens
Database: Harmonizome dataset JASPAR Predicted Human Transcription Factor Targets 2025
Description: nuclear factor, erythroid 2.  (NCBI Entrez Gene Database, 4778)
Link: https://ncbi.nlm.nih.gov/gene/4778
Set type: transcription factor
Association: target gene-transcription factor associations predicted using known transcription factor binding site motifs
Measurement: association by computational motif search

Genes (1712):
RUNDC3B, ZKSCAN3, H4C15, AKR1C1, CRLF2, CD163L1, PNKD, GYG2, MAGEL2, NANOS3, H2AC11, RNASE7, SRI, NLRP4, SFTPA2, SUV39H1, KRTAP5-7, RGPD3, FAM25G, IQCF1, CDC73, VPS72, SMARCAL1, CDCA4, MRPL37,
OR4F17, TMIGD3, PXDNL, IL17F, DEFB103B, CREB3L4, HLA-DQA1, KRTAP6-1, DDHD2, GBP7, FMO3, UBAP1L, CLIC5, TPRX1, HLA-DOB, SLC39A13-AS1, SCGB1D4, MMP12, KRTAP2-3, ASDURF, OR4C46, IL33, DIO2, H3C7, DNASE1L3,
CNDP2, P2RY8, PRR20E, SOCS4, DCSTAMP, CASP14, LBP, RNF212B, RIMBP2, DUSP28, OR2T6, CDH19, C1QTNF9, OTUB2, RGS2, ZNG1F, FRMPD2, GTF2IRD1, CD109, TAS2R39, PMPCB, NOX3, TNFSF11, GPHRA, CYB5R2,
MGP, FDCSP, ANKRD20A1, DNAH8, ADH7, NME2, CARD16, DEUP1, OR9I1, CTR9, PRPS1L1, EMCN, GLIS3, IL2RB, UGT3A1, CRIPTO3, C1D, ANKFN1, TBC1D3I, NOXRED1, NOC3L, MRPS16, MUL1, ZBBX, CXXC1,
SLC22A14, OR6N1, BTBD19, ZNF567, GPR141, DKK4, PP2D1, ERCC6L2, TRPC6, CCL14, LRRTM3, GATB, ZNF548, OR4F6, RPS27L, TRIM40, RNF141, LGSN, CPA6, IMPACT, HLA-G, RASSF6, LILRB1, TREML4, OR6K6,
PCDHA9, BPY2B, BPY2, BPIFA1, CFAP73, XAGE1A, IL13RA1, CBLN2, TMEM81, RNF133, NBPF19, ETDB, OR1J1, DMD, EYA1, CAPN2, OR13C2, CATSPER1, IFNK, LILRA6, OR13D1, TMPRSS15, XCL1, CCL15, OR4D9,
KRTAP20-1, LY96, ORMDL3, IFRD1, LRIT1, IL31RA, NUF2, KRTAP12-2, EXOG, IAPP, RND3, NPIPA5, TPRX2, CSDE1, FXYD2, OR51T1, ERMP1, VIT, ASCL4, ABCA12, NEU2, SYNPO2L, SPX, YIPF1, PGK2,
CD180, GPR87, SMR3B, NT5C1B-RDH14, SGK3, SAP30, CD84, HTATIP2, MMP3, ZNF562, ZFAND3, IBSP, MYOCOS, RGPD2, CTAGE8, GZMB, TIE1, SCGB1D1, RNPEPL1, HERC6, SLTM, PRAMEF26, CLDN18, REP15, KRTAP9-2,
SLC36A2, POLR1B, KLHL8, CCL20, ATG101, TRAPPC8, MS4A5, REG3G, BMP10, RNASE1, TMEM273, MPV17, ZNF613, DNPEP, SHOX, OTOA, FCRL6, CLCA2, CHMP4B, CHI3L1, NR1I3, OTOL1, TEX264, GPR15LG, SCRG1,
OR8J1, FCRLA, DUT-AS1, AFF1, OR4F15, H3-3A, TFEC, GSTO2, ZNF485, KRTAP21-3, CTSW, ZNF705A, RNF182, IL13RA2, OR11H7, TBC1D3G, SNX29, NPIPB2, KLHDC8B, TEX50, SLC6A18, PRSS37, REXO2, SCGB1D2, PCNX4,
SERPINA6, PRAMEF15, MAGEB2, TCEANC, TRIM6-TRIM34, LINC02268, OR5A1, CABIN1, LRIG3, BBX, SPTLC3, POTEF, MFF, ALAS2, LCE2D, SERPINB13, MYOM2, VWA5A, ANKS4B, ZNF479, MMP7, SLAMF9, NCAN, ANKRD42-DT, ASMT,
PAPPA, AZIN1, SLFN14, OR6N2, ZNF486, ZNF138, DHX34, ITGA2B, CD22, PCDHGB6, SLC6A17, SETSIP, RUNX2, HTR2C, SERPINA9, METAP2, CD6, EIF5AL1, QSOX1, HYAL4, CHGA, LORICRIN, ODAM, PMEL, OR8J3,
HAUS4, OR2C3, PRH1, TAS2R14, NECTIN4, COX7A2, AGO3, PRDM9, ARID1B, AMPD3, MICALL1, SNTB1, CHAMP1, UGT2B4, DIDO1, ARSH, TCL1A, DDX18, ZNF234, PGAP1, TRPV3, CENPI, TXNDC9, CYP3A7-CYP3A51P, GABRA2,
ATP13A3, PITRM1, SOAT2, PTH1R, CYLC1, LSG1, IFIT3, POU5F1B, CABS1, DUSP13B, TP53RK, TCHH, SLC16A7, SEPTIN14, TMEM209, SLC41A3, SDR42E2, SERPINB11, CCL23, OR5AS1, SPANXD, GABRR3, TPBG, OR52A5, SELENOP,
SLC6A20, PCDHGA4, KRT40, BCO2, HTR3A, STRA6, PMP2, BBC3, ZNF627, ELOF1, LPXN, CTSH, GBP6, TNF, GIMD1, IFNA7, ABCG1, SPAG11B, TAC1, SLC38A1, IFNA10, FMNL1, LIPH, PLAC8, UGT2B15,
VGLL4, BBS2, ANO5, VPS25, MPP7, MOGAT1, GPR149, MRPL50, SF3B6, SLC10A2, CRNN, VPS41, DCAF4L2, NOL6, NQO2, NIPA1, TOR3A, GPNMB, LUZP1, PSORS1C1, METTL2A, ZNF185, OR4N5, FASLG, PLAC8L1,
NUP35, SMTNL1, GPRC5D, SPPL2C, ACSS3, MBOAT4, PTTG2, FCRLB, VEPH1, PFKFB2, IFITM2, MAPRE2, GKN1, DEFB104B, TCF7L2, TEX13D, YJU2B, EPX, GYPC, TMA7B, ST6GAL1, TRIM49, PLSCR2, CYB5B, SLC10A5,
LOC112694756, SIRPG, BPIFA3, RCAN2, APOBEC2, OR12D1, MMEL1, FAM110A, RPL17-C18orf32, FPGT-TNNI3K, TCAP, EPGN, VN1R5, ASCC1, MGAM, LIN28B, APOBEC3C, IL36R, CEP44, FBXO8, CCDC183, ZNF607, SLC2A9, EMP1, OR7C2,
SLC25A15, GPR151, UCHL3, COMMD6, RNASE6, GLIS2, TNFSF13B, DDI2, OR1G1, SPDYE18, TAS2R10, RNF223, APOH, AKAP17A, TRIM22, SLC68A1, ZNF22, TFB1M, NDRG4, FBXO28, EPAS1, DEFB116, RBMS2, OR52E4, RPS19BP1,
EFCAB3, RHOBTB2, SDF2L1, CSRP1, USP19, SRP72, NLRP8, DAPK2, CXCL10, PTS, CLDN25, MMP27, PCDHB13, TMPRSS4, PAAF1, ADRA1B, SLC22A9, POLI, CA2, KCNJ2, MPEG1, SIGLEC9, CRTAM, TCEAL9, SPINT4,
GFRAL, OR2F2, SLC4A5, FCAR, MPZ, SCYGR7, JAKMIP2, TAB2, CLEC19A, SLCO1B1, P4HA3, CES4A, KRTAP5-4, SLC17A8, SNN, N4BP3, FAM236C, RIMS1, CLU, DST, DYNLT4, LAG3, SPDYE1, LGALS7B, CREB5,
FPR2, KRTAP3-2, CCDC121, SIK2, NMUR2, GABPB2, CDC42SE1, LOC100996750, DISP1, TSPY10, TMEM144, ATP7A, PGK1, DAW1, ZNF585A, OR4K5, TMT1B, TRIM75, COBLL1, OR5BS1, RTN4, KLHL41, BABAM2, IGHMBP2, MRPL21,
RIOK1, SLU7, MRPS18A, SPDYE2, CCDC198, NUDT15, SUCLA2, TBC1D26, PMCH, ROBO4, GNPDA1, SPDYE2B, CARD14, CLDN2, LRRC28, LRRC43, TMCO2, TFAP2B, MINPP1, MSANTD3, OR5AR1, FAM216B, ADH1A, TECR, RAB2B,
CTAGE9, CTAGE1, CTAGE6, GPD2, SSTR2, PPM1B, PPDPFL, RNF7, IL19, PBX1, ITGB1, ETS2, PHOX2B, PPIP5K2, GIN1, MMP10, GP6, AGRP, TNFAIP3, LILRA1, OR2B3, SCGB2A2, ASB11, SRRM5, KPRP,
MXD3, FAM90A1, CFHR4, OR9A4, SSBP1, FAM177B, TAF11L11, PSMD9, FERMT1, GRAMD4, CD101, ANTXR2, SEMA3C, SLC38A8, GPR150, EFCAB13, CCDC70, ZNF41, KRTAP10-11, SLAMF7, CCDC73, ZNF429, PRAMEF6, EIF4EBP3, BTNL2,
HOXA2, FGF5, CLEC6A, CHMP2B, MSMO1, ITPRID1, ELAC1, TRMU, SLFNL1, SBSN, KLK12, OR8D4, EIF4B, FABP9, PSMA6, DTD1, AHR, NRXN1, XPOT, ACR, ACOX3, OR56B1, KCNV1, TTPAL, TAGLN2,
EPHA10, PADI4, ZNF529, PI3, CFHR3, OR4K2, DEFB108B, USP17L1, ZKSCAN1, ZNF235, RNF11, CCDC187, CD209, PIK3CG, ANKRD61, CSF1, LGALS12, HSCB, TTC27, LRRC2, LONP1, OR4Q2, SAXO5, MGMT, SCYGR2,
LYPD1, PCCB, ANXA10, MPG, SPATA31D4, SPATA31D3, NAIF1, ZBED8, NAB1, SNTN, KRTAP12-1, OR51E2, OR51C1, STS, KCTD18, PCDHB11, MAGEB1, TRIB1, ALKBH7, SPINK6, LCE2C, BECN1, BCL2A1, OR4S2, SLITRK5,
FKBP4, PTPMT1, TGM7, OR2T10, KIF20B, TMPRSS11B, KRTAP22-1, CHRNA6, ASAH2, H2BC15, RNF148, CBY2, TRIM55, APPL2, OR51Q1, MAPKAP1, INF2, THAP9, L3MBTL3, ZNHIT1, ITPKC, OR3A1, NDRG1, OR52N1, NRIP2,
CD82, KRTAP19-8, RGS9BP, RRAGD, MDC1, CSTA, UBE2NL, NDUFS6, SMARCA2, ETDC, TNP1, GOLGA6L22, GOLGA6L25, SIRPB1, ZC3HAV1, CD36, KRTAP4-8, OR2B6, MX2, CYP2S1, TRIM5, OR56A3, SIGLEC11, SDCBP2, ARHGAP19,
CLDN12, TMPRSS11D, VN1R2, GORASP1, TSNAX, CHURC1-FNTB, CPB2, CCL5, OR51L1, PLCD4, PLPP6, NDUFB9, HLA-DQB2, WASH8P, PROK1, OR2B8, TTC12, CHRNB1, BRIP1, RPAP3, SEMG2, DHX36, LASP1NB, PIK3C2G, ARID2,
PRX, REELD1, AWAT1, SLC6A5, FGB, SLC22A10, NAPG, GIMAP6, TM9SF3, SIAE, SPACA4, MACC1, THSD1, DNM3, PRR5L, SBK2, BET1, FKBP15, SLC31A1, OR2B11, ATP2C1, FAM236A, MPIG6B, GINM1, DEFB4A,
SNX20, SCARA5, POLDIP3, OR51E1, VGLL3, SRFBP1, BCO1, CHST11, DEFB131B, DEFB131A, LILRB4, DUXB, LONRF1, CYP3A5, SLC36A3, LSP1, KRTAP4-5, SPEM3, PRKAR1A, TFG, ERVV-2, OR6B3, AHSG, HVCN1, IL1R1,
TUBG2, RANBP17, TAS2R42, YPEL4, TRIM26, BTN3A3, SPATA31G1, MMACHC, SCART1, RBPJ, PTGDR, PI15, BLCAP, KRTAP19-4, NUMB, CDH15, ZNF212, SPACA5, IL24, CATSPER4, LCE1D, MFAP2, DCBLD1, UBC, CORO7-PAM16,
GPSM3, HAVCR2, ITK, CRNKL1, CCDC54, MYO3B, ABCA10, TRIM50, FKBP6, CD207, CFAP65, GDNF, NTNG2, HTR1E, DUSP12, SMIM20, TIMP1, SCAF1, YJU2, NMS, ZNF146, CCNDBP1, CASP1, INPP1, MRC1,
HHIPL2, TUBB3, LRRC53, FGF14, OR4K14, H1-7, OSBPL10, NPY5R, OR2H2, RPRD1A, RNF185, ARL6IP1, XG, OR13C9, MAP1LC3A, MYL7, PSMA4, LAMC1, NAT8, AKR1B15, CD80, LGR6, IL7R, SPMIP11, IPO11,
PABPN1, HINT1, INTS9, RASSF4, IQCF2, DAZL, NFIA, PCDHGA2, PRAMEF11, PRAMEF4, GARIN1B, MUC2, PRAMEF10, ZNF845, TF, ZNF3, NDUFB4, SAMD13, N4BP1, SAXO6, FHL2, SYK, KRTAP9-8, KRTAP9-4, MAFF,
TRAPPC3L, ROPN1B, SPINK7, KCNA2, LCE3B, TIMM10, EHD3, CAPN14, MDFI, FYCO1, SLC25A21, YBX3, CLXN, FABP12, MID1IP1, PEDS1, PRR32, ZNF302, SCGB2B2, TBC1D3L, LUM, CST7, ADAMTS19, PIN4, ZNF136,
LCN10, KLRF2, XCR1, CD200R1, KDM4A, TRAK2, OR1D2, PRPH2, ULBP3, STAB2, INSIG1, FRMD6, COL10A1, SNRNP200, IRF2-DT, TOM1L1, TNFAIP2, ACTBL2, SLC39A8, S1PR4, MRLN, S100P, SLC46A3, SLC52A3, CIMIP1,
PCDHGC5, SMIM10L1, FAM228B, SPRR4, SNAP25, NXPE2, PLB1, OR13C5, MANEA, ZNF189, GRAP, TALDO1, DHRS11, UGGT1, MGAT5B, DEFB121, ODAPH, NRXN3, FETUB, ZCWPW1, RNASE9, SPRR2D, ZNF83, CLNS1A, NLRP1,
HPSE2, BCHE, KCNJ1, CNOT6, GPN2, TECTB, GCC1, OR8B4, F8, MS4A14, AGFG1, VGF, TFAM, INPP5D, MATN3, KRTAP2-2, HLA-B, LLPH, RERGL, PROC, GUCY2F, CASP4, PFN2, TMPRSS7, ZAN,
IL20, METTL2B, KRTAP10-12, AMN, PLA2G2E, CKS1B, SHC1, ASB16, BLOC1S2, KRT72, TNKS2, OR1A2, IL36G, DCDC2C, IFNA4, RNF150, CAMKK1, USP25, OR5B21, USH1C, SERPINA12, TCOF1, ZSCAN21, PCP2, RRP15,
ZSCAN5B, ACYP1, PLD3, MAGEC2, KLHL38, SYCE1L, HSPB3, MRPL42, CA5B, STIM1, BUB1B-PAK6, CD68, FUBP3, CST2, CST4, MROH7, ATAD1, MCTS2, TMPRSS11F, TCF3, HPCA, PPP2CB, OR11H6, GNB5, C4BPB,
BEST4, FGFBP1, CSGALNACT2, SLAMF8, CHIC1, RUBCN, CIITA, CDH17, ZAP70, LCE2B, MUC22, PRRT1, COPS2, ZIK1, EPC2, ZFP91, VKORC1L1, ABCB4, ANXA1, RCE1, BMPER, PLIN1, PDIK1L, SP2, PATJ,
LGI1, GSTA5, ZNF184, DGUOK, PCMT1, ZP4, CCT3, TCTN1, CST5, AIFM2, PCDHA6, ZSCAN9, CACNA1D, SEC14L6, TAAR8, SLC25A42, OR5T3, TCN1, ZNF606-AS1, SLC2A3, SIGLECL1, H3-5, POMGNT1, PAGE2, SGCD,
PCDHB7, MYO1B, PRAMEF17, ZBTB47, NKIRAS2, RGS18, ACSF2, KRT77, ZCCHC13, EIF1AX, OR10Z1, LGALSL, PRPF19, CIROP, NXF3, CPA4, BDKRB1, CNDP1, BAIAP3, FUT5, MAGEB5, GNE, CLEC7A, IFI44L, HRNR,
SLC10A3, CRLF3, CDCA3, LCNL1, IBTK, TEAD4, RPS2, SOD3, KRTAP5-2, ANTXRL, ENAM, HNRNPA1L3, DCHS1, CD96, RAD51D, FNDC8, HSD11B1, NOTCH2, RBMY1D, MASP1, GPR17, ZNF664, DNAJB2, KRT28, CEP85,
NDUFAB1, NAPSA, TMEM205, FXYD1, MRFAP1L2, RBSN, QARS1, TTR, WASF3, KRTAP9-9, ARAP3, ANXA9, SPZ1, IFT27, COPS3, LALBA, PATE3, CCDC160, NEBL, TGFBR1, TNFSF14, UBQLNL, PRPF38A, PAGE5, STRADB,
PNPLA8, RGS21, TOMM40, TRIOBP, CD300E, PTGFR, PRAMEF8, WFDC10B, LYPLAL1, AHSP, NIPAL1, PBOV1, S100A9, KIAA0040, DYNLT3, KRTAP11-1, GBP2, GLRA2, C1GALT1, GPR34, KBTBD12, LYG2, PKD1L1, PCMTD2, CDRT15L2,
OR5B17, MFAP4, SLF2, PRKD1, H2BN1, PDE4C, MVB12B, TM9SF4, REM1, AREG, GDPD2, CST1, ACTR6, EPDR1, CAV2, TDO2, LGMN, MAP7D3, LDLR, OR6C3, SLC26A7, NEK10, CRHBP, DYNC2LI1, RIMOC1,
TEX26, UGT2B11, PARP8, OR10A6, OR10AG1, TRIM51G, MRGPRX1, LBX2, ABCF1, PSMB5, PRM3, SPEM2, CEP295NL, SERTM1, ACOT8, AP3S1, NCAM1, TAFAZZIN, PXMP4, SMG5, TMEM79, MRAP2, OR51G2, IGLL5, PCLO,
TRAT1, KLRC3, MINDY4B, TAL2, CNTNAP4, MAPK8, GARIN1A, PHKA1, VPS13A, P2RX3, R3HDML, RCOR3, OSBPL7, SPATC1, PARVB, PLA2G4B, OR4X2, OR2G2, PARP11, PRDM1, SLC60A2, MRGPRX2, OR5P2, KLC1, EFCAB10,
CRYGA, AKR1C2, PIK3R6, PGAP3, KRTAP13-4, MRAP, FBRSL1, MAPRE1, IL38, PMS2, KRT13, MICAL2, KCTD5, STOML1, PML, OR5K4, ZSCAN4, SLC17A3, DKC1, ELOA, KRT31, MMP8, SEMA6D, GZMH, GRIA4,
OR1A1, PDE6G, MORC1, RB1, MCMDC2, PRKD2, NDUFV1, TOM1, SLC25A5, TRPC1, ATOH8, CLDN22, TSPAN6, UBE3C, VWC2L, KIFAP3, VSX2, STH, OR1M1, F13B, GRAMD1C, MAGEA10, SSU72L2, SSU72L1, SSU72L4,
IL33R, IL18R1, ASTL, ARSF, GPX2, OR5T1, LRFN5, TREM1, KAT8, SPATA19, MYL5, FMC1-LUC7L2, GLS2, BNIPL, IL34, PYCR3, INPP5B, EPHB3, MAP7D1, SCG5, ZNF420, NXPE3, SLC5A10, INSL4, UBE4A,
FAM3C, CENATAC, TRIM77, FHL5, TAAR1, CELA3A, ALDH8A1, CFDP1, GPR52, MYSM1, VTA1, ACKR4, GRID2, VCX, SH3BP1, SCGB3A2, KRTAP10-7, SIGLEC7, FLCN, JUP, DDX60L, MYADML2, GTSF1L, UBXN10, RGSL1,
PFKP, MSANTD3-TMEFF1, KRTAP9-1, SAMD8, LDLRAD2, COA4, PLIN2, ZNRF4, ATP1B2, MGAT4A, SAMSN1, GAGE12B, ZIM3, COL13A1, NLRP11, PPP2R2B, XAF1, CHIA, RAB9B, MRO, GCG, DCLK2, ATP1B4, BDNF, SNRPG,
ZNF536, CCAR1, MCAT, COPS5, SREK1IP1, ADD3, ZBTB10, OR2AK2, PDGFD, RAB36, THOC6, BHLHE22, NWD1, FABP3, TRIM60, RASSF8, PCDH10, EDDM3B, GARIN3, GOLGA8R, GOLGA8O, HSFX1, VXN, LRTM1, C1QTNF1,
CCDC159, FOXRED1, APCS, DCX, B4GALT3, VEGFD, DNAJC18, CRYBA1, FGF7, MYH10, FREY1, FZR1, MPP4, DEFB129, NPRL2, RIMKLB, SBDS, SH2D1B, ATG13, FUT1, FGF21, FAM209A, GOLGA6L10, CREB3L3, TOB1,
ARMC7, PSAPL1, FAM222A, OR51F2, REG3A, TMEM31, C1QTNF5, PAFAH1B1, PCDHAC1, TTYH2, SLC45A2, CMC4, STAP1, OR52K1, INCENP, DEFB126, NOX1, LYZL1, PTP4A1, GOLGA6L7, TIPARP, WFDC5, TMEM86B, AFTPH, DMBT1,
MOBP, SPDYA, LMO7, ERVV-1, RPS24, CSF1R, GIMAP4, SLC41A2, ATP6V0D2, JADE1, SPDL1, RIN1, SSH2, OR4C45, UBE2E3, CEACAM21, RFFL, CPNE8, TMEM156, TMEM135, CADPS2, GLIPR1L2, KIF5A, RSL24D1, CXCL17,
OR6A2, CLN8, INO80B, RIPOR2, COG2, SHH, APOBEC1, GZMK, TRIM43, MAFG, ACOT9, KRTAP19-5, MTMR2, GET1, TRAPPC5, RANBP6, DGCR6L, DGKB, ACRV1, PTPRA, YAE1, TRIM9, GLMN, SLC13A4, TLR4,
ATPAF1, POGLUT3, CRYGN, RABIF, KRTAP4-9, EMILIN2, PXYLP1, TXLNB, MED28, DNAAF5, BHLHA9, HNRNPR, ICE1, OR56A4, IL15RA, KRT15, SIGLEC16, PARP4, ASB9, HMOX1, UBASH3A, CDC42EP3, PPIP5K1, HTR3E, CFAP44,
ZXDB, PITPNM3, PCDH17, TACO1, HRCT1, ARHGAP24, FER, RALA, CGNL1, LRRC1, GSE1, IZUMO3, TINAGL1, CYP4Z1, DESI2, ABI3, GNGT2, PIM2, OR10H1, TEKT5, F2RL2, ZFYVE26, LAMTOR3, CSF2RB, MBD3L2B,
LGALS9C, ANAPC10, BCAS1, ERCC3, RNF10, DCLRE1C, CCNB3, BPIFC, PHACTR1, TMEM200A, SCN1A, NTRK1, LYRM9, CCL7, ZNF512, TAFA2, ZNF623, PEMT, GRAMD1B, TOX4, TNK2, RBMX, HMCN1, MAS1L, ARAP2,
OR52M1, MEF2A, ARHGEF19, CCDC61, CHEK2, MAGEA6, IL12B, CRISPLD1, CLUL1, GOLGA8Q, KCNK2, ERCC1, LCE6A, IL10, KLC3, ARSI, PSMD14, CAMK4, SLCO2B1, AKR1B10, ATP6V0A4, CEACAM6, SIGLEC10, TSPAN10, RHOA,
AGXT2, PANX3, KLF18, CTRB1, FKBP1C, CBX3, HNRNPA2B1, AKAP4, RIMKLA, GABPA, MRPL41, ARL14EPL, BCL11B, CCDC179, ERICH3, EVI2A, CPM, SH3GL2, OR51A4, SEPTIN2, ARRDC4, VSIG2, HDAC7, CA10, PTPN11,
MMP25, MTMR11, ACTN4, CFH, ATPAF2, TEDDM1, ZCCHC7, RTBDN, ITGAX, OR52N4, HEATR5B, GPATCH11, IL36A, DIPK1B, NUDT4B, GALNT5, TCF19, CCHCR1, CALCOCO2, DDX42, ACSS2, CLDND1, CSNK1G3, CCL2, TAAR9,
ADAMTS12, PLAU, TMEM150B, OR52B2, HADH, OR8K1, CCDC32, PCNX2, NIPAL4, TUBA3C, NDUFA2, TFE3
